# cellular response to reactive oxygen species

Organism: Xenopus laevis
Source: Gene Ontology annotations
Aspect: biological process
Evidence codes: ISS sequence or structural similarity

Any process that results in a change in state or activity of a cell (in terms of movement, secretion, enzyme production, gene expression, etc.) as a result of a reactive oxygen species stimulus. Reactive oxygen species include singlet oxygen, superoxide, and oxygen free radicals.

Genes annotated directly (1):
- romo1.L (reactive oxygen species modulator 1 L homeolog): acts upstream of or within, ISS

Further genes annotated to more specific terms (1):
rela.L

Identifier: GO:0034614
Synonyms: cellular response to active oxygen species; cellular response to AOS; cellular response to reactive oxidative species; cellular response to reactive oxygen intermediate; cellular response to ROI; cellular response to ROS
Parent terms: is a response to reactive oxygen species; is a cellular response to oxidative stress; is a cellular response to oxygen-containing compound
Child terms with annotated genes: cellular response to hydrogen peroxide (1)
